Gene set: abnormal glomerular capillary morphology
Species: Mus musculus (genes given as human orthologs)
Database: Harmonizome dataset MPO Gene-Phenotype Associations
Description: any structural anomaly of the small branching blood vessels in the kidney glomerulus that receives blood from the kidney afferent arterioles; these capillaries are under high pressure for filtering within the glomerulus (Mammalian Phenotype Ontology, MP_0011320)
Link: http://www.informatics.jax.org/searches/Phat.cgi?id=MP:0011320
Set type: phenotype
Association: gene-phenotype associations from phenotyping studies of knockout mice
Measurement: association by various assays depending on phenotype

Genes (38):
- ARHGDIA (Rho GDP dissociation inhibitor alpha)
- FRAS1 (Fraser extracellular matrix complex subunit 1)
- WT1 (WT1 transcription factor)
- BCL2 (BCL2 apoptosis regulator)
- NFE2L2 (NFE2 like bZIP transcription factor 2)
- COL4A3 (collagen type IV alpha 3 chain)
- BDKRB2 (bradykinin receptor B2)
- CRIM1 (cysteine rich transmembrane BMP regulator 1)
- FAS (Fas cell surface death receptor)
- RRM2B (ribonucleotide reductase regulatory TP53 inducible subunit M2B)
- TRAF3IP2 (TRAF3 interacting protein 2)
- ITGA3 (integrin subunit alpha 3)
- NPHS2 (NPHS2 stomatin family member, podocin)
- ACTN4 (actinin alpha 4)
- NOTCH2 (notch receptor 2)
- NOS3 (nitric oxide synthase 3)
- MYO1E (myosin IE)
- VEGFA (vascular endothelial growth factor A)
- FBLN1 (fibulin 1)
- INS (insulin)
- MPV17 (mitochondrial inner membrane protein MPV17)
- LAMA5 (laminin subunit alpha 5)
- PDGFB (platelet derived growth factor subunit B)
- APOE (apolipoprotein E)
- TCF21 (transcription factor 21)
- GDNF (glial cell derived neurotrophic factor)
- CLU (clusterin)
- COL4A5 (collagen type IV alpha 5 chain)
- BCAM (basal cell adhesion molecule (Lutheran blood group))
- FOXC2 (forkhead box C2)
- CD151 (CD151 molecule (Raph blood group))
- LMX1B (LIM homeobox transcription factor 1 beta)
- PKHD1 (PKHD1 ciliary IPT domain containing fibrocystin/polyductin)
- GOLM1 (golgi membrane protein 1)
- PDGFRB (platelet derived growth factor receptor beta)
- MARK2 (microtubule affinity regulating kinase 2)
- TUSC2 (tumor suppressor 2, mitochondrial calcium regulator)
- MGP (matrix Gla protein)
